TG(18:3(6Z,9Z,12Z)/20:3(5Z,8Z,11Z)/22:6(4Z,7Z,10Z,13Z,16Z,19Z))
Homo sapiens, Harmonizome dataset HMDB Metabolites of Enzymes

Link: http://www.hmdb.ca/metabolites/HMDB53025
Set type: metabolite
Association: protein-metabolite associations by manual literature curation
Measurement: association by literature curation

Genes (34):
DGAT2 MGLL PLB1 PNPLA4 LIPF PNPLA3 DGAT1 PNLIP CETP PNLIPRP1 MOGAT2 SLC27A1 APOA4 MTTP APOA5 CES1 CEL MOGAT1 LIPC CD36 APOA1 CPT1A LIPE PNLIPRP2 APOC3
P4HB MOGAT3 APOB LPL LIPA APOE LIPG CPT2 CPT1B
